# disease of mental health (part 1 of 2)

Organism: Homo sapiens
Source: Harmonizome dataset GWASdb SNP-Disease Associations
Set type: disease
Association: gene-disease associations by manual GWAS curation
Measurement: genetic association by data aggregation from genome-wide association and other genetic association studies

A disease that involves a psychological or behavioral pattern generally associated with subjective distress or disability that occurs in an individual, and which are not a part of normal development or culture. (Human Disease Ontology, DOID_150)

Genes (5724):
HECTD4, ALDH2, TOMM40, APOC1, CCDC63, NECTIN2, CSMD1, NEIL2, WDR64, OPCML, SGCD, RBFOX1, TF, FHIT, MYRF, RYR2, NKAIN2, GRIN2A, MCM8, CHRNA3, FTO, CDH13, NRXN1, DLGAP1, CHRNA5,
GPC6, WWOX, BRAP, CNTNAP2, CNTN4, CACNB2, GLIS3, HYKK, MDGA2, CTNND2, MACROD2, PDE4D, FHOD3, OXR1, MAGI1, CTNNA2, HFE, TMEM132D, TRIM26, ANK3, LPP, CACNA1C, SDK1, GRID1, CHRNB4,
GPC5, GRM8, CLSTN2, TMEM150B, CDKAL1, CCSER1, ASIC2, AGBL1, ELMO1, NKAIN3, ITIH3, TSBP1, MCC, SRPRB, NALF1, RYR3, TENM4, MICAL2, JPH1, NPAS3, IREB2, CA10, MIR137HG, MAD1L1, VAT1L,
SYNE1, GRM7, MAGI2, GGT1, PRKCH, DISC1, ANKS1B, TENM2, LRP1B, ASTN2, NOTCH4, MYL2, DPYD, FSTL5, TAP2, TCF4, ESRRG, SGCZ, RORA, GRM5, GABRG3, APOE, TMEM108, AUTS2, DAB1,
ANO3, CSMD3, CSMD2, TRIM9, CAMK1D, RBMS3, ST3GAL1, DMD, NTRK3, WNT16, CENPC, PDE4B, DLG2, ZNF365, UST, NTM, EGFLAM, FAM3C, PALLD, PTPRD, NXPH1, CNNM2, SPON1, GRID2, NOS1AP,
MRM2, CNTN5, HDAC9, LARGE1, FAM171A1, NAV2, SLC14A2, CAMTA1, MYLK, PPP2R2B, PARD3B, AKAP6, DSCAM, LOC100507377, TSHZ2, ZBTB16, PSMA4, NT5C2, MRPL24, ENOX1, POLR1H, RAB6B, ADAMTSL3, AS3MT, ADAMTS16,
DOCK2, NALCN, PRKCE, TIAM1, ADARB2, FGF14, KCNMA1, EPHB1, UNC13C, HLA-DQA1, CDH4, TMEM131L, ADGRL3, PALS2, CHST11, PTPRG, SNX29, CCDC68, GABBR2, LUZP2, DNAH8, PSD3, DDAH1, GRIK2, ZNF385D,
SYK, CELF2, ANO4, VGLL4, ADAMTSL1, MUCL3, SEMA6D, FARP1, RELN, PIEZO2, CEP112, TLK1, LINGO2, ADD1, ROBO2, ATP8A2, SMOC1, ZNF827, ACSS1, TAFA1, RERE, GRIN2B, CNTNAP5, ADAMTS7, HYCC1,
RASGRF2, KLF12, COL23A1, SLC9A9, CASC15, SNTG1, FLJ45872, STX8, RIT2, ERBB4, PRRC2A, IMMP2L, CATSPER4, RGS6, SEMA3A, NOX4, PTK2B, JAKMIP2, PRKN, GDA, BCR, LOC643542, NCKAP5, HNF1A, PTPRM,
HLA-DQA2, KCNIP4, ST6GALNAC3, SORL1, GRIK1, NPFFR2, CTNNA3, CDH8, SPAG16, ITGA3, STK32B, SEZ6L, GALNT14, OAS3, POLI, ATG5, NDST3, ZNF804A, CACNG2, GNL3, FRMD4A, SGIP1, NT5DC1, ITPR2, TMEM132B,
SUN5, FRMPD2, PCLO, KIAA1217, PHF20, PCSK5, BRD2, HMGA2, UIMC1, ULK4, COL27A1, NRXN3, COX7B2, PALB2, DLC1, CPED1, PDE7B, ZMIZ1, MYO18B, GMDS, THSD4, PRKG1, CUX2, USH2A, PDE10A,
LINC00578, KIRREL3, SLC8A1, LRRC4C, GLT8D1, GUCY1A2, SDCCAG8, ITIH1, KCND2, VAV1, FLT1, ZYG11B, CDH23, CUBN, FOLR1, CACNA2D1, WDR48, TANC2, SYNPR, CACNA2D3, VAV3, RAPGEF1, TSNARE1, SYT1, XKR4,
KANK1, AOX2P, CMTM8, FADS1, KIF21B, EXOC4, CHN2, ATXN1, DAZAP1, RGL1, ANXA10, PCDH15, FOXP2, ERG, ADH1B, CUX1, DGKH, MSRA, ASTN1, LOC339166, VAV2, ADAMTS17, CACNA1D, BICD1, PRICKLE2,
PRCP, NOL4, CDK1, CTBP2, GFRA1, HECW1, DCLK1, NCAM1, NEURL1, SH3PXD2A, KIF16B, DCC, SLC25A21, EFNA5, TBXAS1, ASAP1, NCALD, SGMS1, COL4A2, RPS6KA2, DNM3, ENPP6, C8orf34, NAALADL2, LIN28B,
SNORC, MYO16, PXDNL, LYRM4, LINC00536, PLCB1, PAX5, KMT2A, DPP10, PYROXD2, MAP3K7, PCDH9, THSD7B, MYO10, PTN, DOK6, CERS6, SOX5, AKAP13, PBRM1, NTRK2, AGBL4, MSI2, ADCY2, MAPK10,
SHISA9, TCERG1, RXRG, AGTR1, MCTP1, PRPF3, CLEC17A, STARD13, BACH2, NEDD4L, DYNC2LI1, DNAH5, CADPS, MRAS, HDAC4, DCHS1, SORCS1, TAP1, ABCA13, SLC39A8, PHACTR2, ZFYVE28, PRDM16, ZNF423, ATRNL1,
NRG1, OPA3, AK5, FOXP1, PKNOX2, DGKB, MYO5B, KCNIP1, ATF6, UNC5D, CHODL, GRM3, CAMKMT, CLU, CNBD1, CYB5B, CREB5, PSMA5, LHFPL3, CNTNAP4, RNGTT, KIAA0040, PALM2AKAP2, SLC6A1, CRBN,
RAD50, ARHGAP15, LOC100128714, ABLIM1, PARVA, MALRD1, PPARA, TTC39C, SFRP1, SERAC1, ZDHHC14, CLPTM1, LHFPL6, TTC7A, BTN3A2, CRADD, MLIP, NOS1, ATP2C2, SHC4, UPP2, BTNL2, AGAP1, FAM107B, PIK3AP1,
SLC24A3, PTPRJ, CR1, LIAS, RCAN3, SORBS2, SLCO3A1, CORO2A, LTBP1, CCDC14, ITGA9, HS6ST3, KCNAB1, MBP, LOC285819, SRGAP3, ZHX2, MAST4, GLIS1, BTN2A1, SLC9C2, ITIH5, MGAM, LOC401324, ALK,
ANTXR2, DOCK6, ST18, SLC22A3, ARHGAP10, BSN, PRUNE2, ADAM12, ABCC9, HINT3, GABRB3, SMG1, DCDC2C, DHODH, PLXNA4, MTUS2, MYRIP, EYA1, SYT6, L3MBTL4, KDM4C, KCNJ6, WRN, DAP3, LDLRAD4,
KCNQ3, LRBA, NFASC, VDR, CDK8, EMP2, RPL9, MGMT, SLC24A4, ADRA1A, BLMH, CELF4, OSBPL10, PARP2, FOXN3, SORCS2, SLC9A2, RNF13, NELL1, FREM1, ST3GAL3, JADE2, CADM2, MOB3B, WDFY4,
DPYSL3, ITPR1, UGDH, SLC12A8, HIVEP2, MAML2, ARL15, ESRRB, PLEKHA7, NDST4, MTHFD1L, FAF1, FAXC, ZZEF1, PRKCA, PLEKHG1, RBFOX3, COL22A1, PDGFRL, GALNT10, EML6, MEIS2, EEFSEC, TRPM8, SEMA5A,
SENP7, PDZRN4, HLA-F-AS1, GALNT17, ATP8B1, PDE1C, PLCL1, APBB2, KIF26B, CACNA2D4, ALOX5AP, SNTG2, ADAMTS14, DIPK1A, ME3, GARNL3, GRIA1, LOC284395, CGNL1, MOBP, UBL3, NLRP3, NFIB, PKHD1, GALM,
PRKAG2, BCAS1, ZNF385B, VWA8, ACOXL, FRY, MTUS1, MSRB3, BCAS3, COL11A1, PEPD, PAG1, EPHX2, SLC35F1, GPR158, SLC22A4, SEMA6A, POLR3B, CRTC3, OBP2A, IFT88, SKOR2, RAB3C, PTPRN2, PICALM,
PTPRK, MASP1, CAMK2D, CTIF, LSAMP, PGBD1, NRG3, LHFPL2, EYS, SLC35F3, ELP4, CSE1L, TBL1XR1, SKAP1, PLCG2, KCNB2, LOC285692, NCOR2, PIAS4, KSR2, ARHGAP24, CCDC91, SLC6A11, RPL5, TMEM132C,
CACNA1S, PDE3A, SLC13A3, SLC6A6, LAMP3, ABTB2, RHBDL2, PPFIBP2, CLIC5, ADAMTS19, SUPT3H, NFAT5, RSU1, SACM1L, TMTC1, TCF7L1, CCDC85A, PRKCB, LAMA1, SMAD7, UNC79, QSOX1, TSPAN18, CLMN, SPATA13,
TTLL11, PAIP2B, RERG, PKD1L2, HELQ, PRIM1, BRSK1, CDYL2, HHLA2, SGPP2, ARID1B, CNTN1, GRIK4, SETBP1, LRPPRC, CMIP, GABRB1, DIRC3, CUL5, CNTN6, ERC2, ANK2, LEKR1, KIF6, LINC03033,
FLJ32955, ZFPM2, NCK2, NGF, SEPTIN9, FGF12, AMPH, ARHGAP22, SLC30A8, MIR99AHG, NXN, SYNPO2, ELSPBP1, PID1, EDA, PPM1E, TDRD3, SLC39A11, LDAH, COL26A1, ANKS1A, TMEFF2, DCDC2, RAMP3, LRRC20,
RASA3, ANO6, GRM1, ADAMTS8, CSGALNACT1, FMNL2, HLA-DRA, HCN1, ARSB, CDK14, VTI1A, PTPRT, OTOF, PEX5L, SACS, MACROD1, DOCK8, FARP2, TPO, CIMIP2C, ITGA11, WWTR1, TRAK1, FRMD6, FNDC3B,
APP, DNER, FBLN2, NEGR1, CCBE1, AP2A2, DTNA, RIMS1, TOX2, FBXL17, PKD1L3, GABRG1, ANKRD44, AOAH, ZNF638, SLIT2, PSPH, EXO1, PGM1, TCERG1L, ROR1, TNR, SLC24A2, KCNV2, NBEA,
DDX4, CFAP61, CASS4, ADCK1, GLI2, RREB1, TSPAN9, MICU3, CLYBL, PIK3C2G, MBOAT1, TTC27, GLP2R, LAMA3, ATP6V1B2, TLL1, ADGRB3, COL13A1, TNIK, CACNB4, MBNL2, DNAH11, IRAG1, ANKRD55, F13A1,
RARRES1, TLL2, SPTLC3, ANXA13, SLC28A3, EPB41L4B, SLC4A5, TRAPPC9, MYO1E, ZNF804B, MED12L, SLIT3, SAMD3, TNFAIP8, SPARC, HIVEP3, GALNT18, OSBPL6, MUC16, BMP5, MASTL, NCAM2, CACNA2D2, LAMA2, TMEM106B,
ADAM19, MDN1, ABCA7, RIMBP2, ABTB3, CEMIP, PRKAA1, ARHGAP44, PDZK1, SBNO1, SCN1A, REEP1, CACNA1A, ZNF681, EPB41L3, FAM135B, IQGAP2, TSPAN2, DSP, BDNF-AS, SYN3, TSHZ3, DOCK1, ARHGEF26-AS1, SMOC2,
FRMPD4, EXOC3L2, PLD5, WDR11, PHF21A, NTN4, TLR1, DMTF1, DOCK4, DNAH17, SYNE2, GRIP1, SLC4A4, STEAP3, MYOM1, HHAT, DNMT3B, TOPBP1, CRMP1, TRIM67, MRPS21, TOX3, FSHR, ARFGEF3, DGKI,
CDH12, FAM53B, RFX2, LINC02694, TAFA4, THRB, SPTLC1, PREX2, MTREX, SERPINB5, RIMS2, KCNQ1, DOK5, LARS2, TEAD1, KDM3B, GPM6A, CACHD1, PHEX, DOCK10, CCDC40, MOXD1, SMYD3, DHX29, STK32A,
PDZD2, PCSK6, FLJ46010, POLG, TBC1D2B, GORASP2, OR51B5, MUC22, CRYL1, ITIH4, ROR2, LOC283299, SUCLG2, TTC39B, SLIT1, KCND3, TMPRSS9, ATP8B4, IL1RAPL1, PLXNA2, MYT1L, SLC2A9, LOC253573, PREX1, SLC35F4,
HABP2, TMEM63C, LRRK2, MAML3, IGFBP7, TRANK1, CRHR1, OXTR, MPO, MTSS1, MGAT5B, NDRG1, FLRT2, MTR, ANO2, VANGL1, JPH3, DRC1, ADAMTS6, DENND3, SEL1L2, ABCC1, SLC22A15, NBAS, TRPM1,
BASP1-AS1, ANKFN1, MALT1, PCNX1, FLJ33534, EGFR, SYCP2L, ETV6, COL4A1, ABCC4, LPO, RGS7, IL11, DDX31, FBXL18, FMN2, AKT3, CTDSPL, ABCA1, LRRTM4, HTR4, PIWIL4, TRAM2, APBA2, DENND1A,
ATP2B2, TBC1D22A, C4orf17, NCOA2, SPOCK1, PCCA, ZNF483, SGCA, RPH3AL, IGSF21, ATXN7L1, FARSB, SP2, GPR137B, PAX6-AS1, ADIPOR2, WWC1, BICC1, TTC33, TTL, RPTOR, EFCAB11, ZKSCAN4, WWC3, KLHL1,
LMAN2L, VPS13C, ANKRD31, PPP1R1C, SLC38A1, DLGAP2, PISD, ADGRG1, SEMA3E, QTMAN, LRFN5, NLRC5, ZNF224, FYB1, RET, NUMB, SCD5, SHC3, BMPR1B, RXRA, HK2, CELSR1, DYNC2H1, COL2A1, LOC100294145,
TRDN, SMARCA2, EPHB2, TEK, MIR100HG, FBN2, NCR2, SLC35H1, PKP4, MAP3K4, ASH2L, ESR1, PTPRB, KLHL3, FERMT1, LDB3, LOC100379224, SDC2, TNRC6C, SNX8, CAPN13, BCL9, KIAA1549, GNAS, FIG4,
SLC67A2, GRK5, KAT2B, PPM1H, NREP, NEK4, FLNB, STON2, HLA-DQB2, BCAR3, CFAP58, OSBPL1A, HPSE2, CDH20, CPNE4, ITCH, DRC8, CRTAC1, TRPC7, MS4A6A, CCDC102B, ECE1, MRPL19, ATXN10, ARHGAP18,
UNC5C, EPB41, PVT1, SULF2, SIAE, FADS2, PPP1R37, LOC100505718, CCDC178, GAS7, RMDN2, MAVS, CCDC60, TRPC4AP, PRIMA1, OSMR, COL19A1, MEGF11, SNAP91, SNX16, MOV10L1, VWF, KCNN3, ASB1, SPTBN1,
SPCS1, ADGRF5, LRP8, FSTL4, BARX2, ZNF503-AS1, CALCR, ADCY3, GALNT13, FUT9, MYOM2, GPHN, ZCWPW1, RSRC1, NUAK1, PTPN22, SYNGAP1, WDR41, MYRFL, RSPO3, VILL, PLPP1, CYFIP2, SH3GL2, SNTB1,
TAF2, TMEM156, SLC1A1, OTX2-AS1, WDR7, LOC100288181, CADPS2, CPT1A, PLBD1, GABARAPL1, BIN1, MKLN1, FKBP5, LASP1, C12orf43, IL36RN, F5, LINC00299, TARBP1, SLC1A2, RNLS, LINC00583, RAP1GAP2, EVI5, LOC728755,
RBMS1, BCL3, NWD2, LINC00158, ZFHX3, ATL2, RFX8, C14orf132, CAPS2, VSIG10, IRF4, SLC17A8, ACTN1, RFTN1, PPAN, GALNT2, DIP2C, CYP19A1, ARHGAP8, GDPD4, KCNC2, NR3C2, LRP2, SPP2, SLC2A13,
COL25A1, TRPC6, SLCO1B1, ZNF850, FRAS1, PTGFRN, IFIH1, POU2F3, THADA, PARD3, TC2N, KIAA0319, TACR1, ADAMTS9, WIPF3, MCUB, ARAP3, AATF, PCIF1, BTAF1, ZFP28, RAB8B, ENAH, CSTPP1, MCTP2,
ZNF512, SLC28A1, TBC1D1, CYP3A43, ADAMTS2, CYP39A1, FERMT2, VWC2L, STK24, ELOVL6, INTS9, NEBL, EBF3, PHF8, GIT2, ANO7, CDH9, HECW2, EPHA7, CPXM2, KIAA0825, TNFRSF21, IGF1, WHRN, IRAG2,
PCSK2, RNF182, STK31, STYX, KIF5A, PLEKHA1, CNTLN, ADAMTS18, NYAP2, KALRN, DAPK1, CD86, GUCA1C, BANK1, WDR37, TMEM117, TANK, RALYL, DEPDC5, SP140L, NRP2, TTC21B, MB21D2, TEX14, DNAJC6,
OVCH1, SORBS1, PPARG, CRIM1, CCDC148, TOP6BL, SCLY, PCOLCE2, GIGYF1, LRRIQ1, PAPLN, PITRM1, PLXDC2, TRPC4, FER1L6, AMPD3, PPFIBP1, PAX7, MYOM3, RPA1, BORCS7-ASMT, CRACR2A, RASSF2, ATXN2, BDNF,
SHLD1, RAB38, MAPRE1, EYA4, PLEKHA5, B3GALT5, CPNE8, IRAK2, AFF3, PDE9A, LINC01550, AK8, ITGA1, LMO1, KCNH1, EXOC3L4, KDM5B, ZAP70, RUNX1, LRMDA, DNM1L, TLE4, CNIH3, RFC5, EDNRA,
LMNTD1, SSBP3, CPQ, SYT9, LCP1, RGS7BP, PREPL, LEMD2, C1orf21, LOC100506023, EDIL3, WIPI2, SYNGR1, QPCT, MINDY4, HERC6, TRAIP, SGSM3, SNAP25, PLCL2, CHRNA7, FOXO3, SV2B, UBE2F, LRFN2,
OR1L6, P2RY14, KYNU, KLHL32, PRSS35, GALNTL6, SOX7, PCMTD1, FGGY, FHIP1A, LRRK1, PDSS2, ZNF592, PREP, KIAA1671, SIL1, GREM2, BAZ1A, TRHR, PGPEP1, BPI, KCNMB2, SAA2, AJAP1, BBS4,
EHF, PRR5L, CHL1, DOCK3, ELOVL2, RBM6, SLC3A1, RFFL, BMPR1A, ZFAT, RNF43, DELEC1, PTPN14, GCFC2, FMN1, CNGB3, MYPN, ELP1, ARSG, AKAP7, HS3ST4, OASL, HDLBP, ACSL1, SHANK2,
COG6, NTF3, ABI3BP, KRT3, TMEM243, EPHA5, FBLN1, IYD, C15orf32, GALNT16, PLB1, LSP1, MROH2A, SYT2, ADGB, LATS2, FNDC4, TMEM245, TREM2, ADGRE1, PHF2, ANGPT1, DIS3L2, ATP9A, ADCY9,
CARMIL1, ARID5B, CHRNB3, LIMCH1, CDC42BPB, TMEM267, ARHGEF3, FOXK2, RASSF5, SVIL, GRB10, ARHGAP26, ERLEC1, SLC22A5, RAD51B, SHKBP1, BCAM, FOCAD, GABRB2, MCPH1, CAGE1, SCAMP2, LOC646938, RAP1B, GAREM1,
LSMEM1, NETO1, MECOM, PCDH11X, PTP4A2, ZNF225, STK39, MYO9A, HIVEP1, KIF13B, PRKD3, DSCC1, DEPTOR, TRIM66, PACRG, GRHL2, PAMR1, HRH4, ZNRF1, IGF2R, VCAM1, SYNDIG1, PEBP4, COBL, BPIFB6,
SYCP1, MYH13, PLA2G4A, TJP1, EEA1, GPR156, MMP16, ADAMTS9-AS2, PCP4, EGFL6, BTG4, FAM194C, NKAPL, PTPRO, NIPAL1, TNIP1, AFF2, RAB3IL1, BABAM2, MEGF9, MYBL2, FTCDNL1, ADCY10, CCDST, CDKN2B-AS1,
FGD4, LOC152225, KDM5A, DNAJC5, PAQR5, ABCD1, SMG6, SLC27A1, TPD52, LOC100506207, THSD7A, LOC100134391, CYP2B6, LRRN1, RNF144A, LOC100507564, EHD2, SIMC1, SNX24, STYK1, NOX5, FLACC1, ZNF618, APBA1, PRAG1,
NPAS2, NELL2, LRRFIP1, CERS2, SP140, GRIP2, EYA2, ADGRV1, PLAA, NAA35, PPA2, RPH3A, POU6F2, PAWR, SMARCAD1, HSP90AA1, MRTFA, NFIA, LINC00316, KANK4, DNAH6, STARD9, INTS7, MYH14, RASGEF1A,
LIMD1, ADAM18, GALK2, CYP1A1, MORF4L1, GRIA4, KATNAL1, SLC16A7, NCOA7, CYRIB, LINC00479, ZNF292, BCAS4, SHISA6, NLRP5, MYO1H, RANBP17, LOC339568, CELF5, CCND3, CTPS2, MGST2, SIRPA, LRRN2, KCNH2,
SERINC5, SHB, NRDC, UBIAD1, FAT1, PIAS3, MAP7, ZCCHC14, TPST2, CPB2, BPIFC, PRDM11, ENDOD1, TOX, HUNK, LTBP2, PAX3, COL28A1, LRRC7, NRIP1, PTCHD4, LOC100507195, PARP1, LOC145845, ME1,
PRKAR2B, CHRNA2, AQP9, GATA4, MARCHF1, SWAP70, GLYATL3, ARNT2, RAB10, CDK10, DECR1, NTN1, SENP8, ULK3, NEK7, H3-3A, RIN3, ATP2A1, PARVB, CD2AP, ZNF239, SH2B1, GRK4, GLI3, TBC1D7,
CRYBB1, LAYN, NFKBIL1, LONRF3, MAN2A1, RAP1GDS1, BDKRB2, FCHO1, PRR11, CLEC7A, LINC02898, GABRA5, CSGALNACT2, AFAP1L1, BZW2, MSMB, LOC349160, RAB3B, CNNM1, PDGFC, DDX5, MEIOC, MPI, LINC02906, COMMD10,
LOC100652824, FAT4, LOC284788, TUB, BIRC5, PAK2, ZNF695, PHF7, ENPP1, PC, FAM219B, RASGRP4, CNPY1, CLECL1, HNF4A, PPFIA2, NPHP4, POC5, GRAMD2A, LINC00558, EXOC5, SLC26A4, COL4A3, SAMD4A, CORO2B,
ABCA3, STK33, COLEC12, PRKCZ, YEATS2, USP42, GAB2, COX5A, LSM1, NEDD4, CSF2RB, PPP3CB, ADGRL2, ANKDD1B, BTN2A2, RPSAP52, BOLA3, TOGARAM1, RPS15A, VPS41, GLRA3, UTP11, DCLRE1A, ZNF536, MTMR6,
AGPAT5, ATL1, FAM124B, HPCAL1, CYP4F3, MARK2, FSD1L, NUBPL, TRPM3, C12orf42, NSMCE2, DTNB, BCAP31, RAC1, SYCE1, STAB2, GPR12, MEF2C, DMXL1, DSCAML1, SHROOM3, CLEC4A, HOXD-AS2, CYP7B1, CIT,
CCDC6, MECP2, AGR3, NLGN4X, WASHC5, SDK2, FRMD4B, GRIA3, OLFML1, PSMD9, SEPTIN2, AIFM3, CPE, ACSS3, ABL1, BAALC, SVEP1, RTN1, UBE2A, EML5, ADRA1B, ADGRF3, TG, STK4, IL16,
VIPR1, SH3GL3, CCDC184, SEC14L1, CFAP69, IRF8, LINC01588, PGM2L1, DNAI2, CFAP43, LIMS2, DPP4, PDZD7, ANXA1, PHACTR3, CD93, TOGARAM2, KLHL29, IFRD1, TAOK2, KLHL2, PSAT1, GAS6, BCL11A, C1orf167,
JARID2, ANXA9, CCDC12, PLA2R1, RBM15B, CBFA2T3, NLGN1, FURIN, DMRT1, STX18, ATF7IP2, HK1, TFB2M, LOC100506446, ZNF816, ANTXR1, SLC25A48, MAP4K5, ZMAT4, FZD2, LOC100132891, FHAD1, ANKRD27, DNM1, EDEM2,
WDSUB1, CPLX2, POLA1, SLC23A2, CALN1, KCNG2, COL6A2, TNNT3, ST6GAL1, TBC1D2, TGFBR3, FBP1, GRAP2, EHBP1, MYO5A, TRIM44, TRPM7, NMRK1, TSHB, MORN5, SEMA4A, SH3TC2, PSMF1, CPVL, NPTXR,
IGF2BP3, CABLES1, WSCD2, GLG1, PUM1, CRLS1, DLX6-AS1, RIPK2, RGS17, ATXN7, ZNF716, RASIP1, MARCHF10, PHLPP2, SBF2, RHOA, CREG1, SLC44A5, ATP1A4, ERAP1, PDXDC1, ZNF626, PRDM12, MTMR10, CCDC146,
SECISBP2L, RPAP2, AHSA1, PLCXD2, VAT1, MAPKAP1, KDM4D, ACVR1, PERP, RBM45, SPPL3, WBP2NL, GLMN, NFATC2, PLCXD3, CNGA3, OR10A6, TRPC5, AKAP9, CCDC191, IGSF11, SEPTIN3, RBM20, XYLT1, PSMA8,
DUSP16, SP100, ADGRD1, RGS5, ACYP2, INPP4A, PROX1-AS1, CAMKK1, UOX, ATR, HEATR1, HRH1, MICAL3, S100Z, IL34, MMP24, LGR6, DHX57, SETD4, EDNRB, DDC, PPP1R36, MTHFD2, HOMER1, KRT4,
MAP3K9, NID1, NLRP11, COP1, C1orf146, PCBP3, ATP6V0A4, ITK, RCSD1, TBC1D15, C21orf91, GPC4, MATN2, FHIP1B, HNRNPC, DYSF, FBXO40, PDZD8, ANXA6, DIO3, CRPPA, UCHL3, STMN4, CACNA1G, EIF4E3,
PRDM1, N4BP2, NUGGC, ZNF623, REPIN1, ZC3H7A, SASH1, PRIM2, NAGA, ABHD17C, CATSPERB, MPP7, CCDC3, SMAD5, FASTKD1, THTPA, NTNG1, VPS13A, DTX1, CYP4F8, FUT4, BCKDHB, COL14A1, EIF3F, NIBAN1,
TBCD, PAK5, MYOF, TNRC6A, GTF2IRD1, AGXT2, ZC4H2, TMEM181, TSHZ1, UCHL1, MTARC2, LHX6, GRB14, ANK1, CARS2, MSH5, LEPROT, GOLM2, PRDM5, UTP20, LOXL2, SLC35A5, ELAPOR2, MAP1B, IL6R,
GABRR2, UGT2B4, DENND5B, ADRB2, ADCY8, STAU2, FGF10, JHY, GPR139, NCOA5, LIPC, MDGA1, PLA2G4C, AXIN1, PRICKLE1, ITGBL1, BFSP2, ARHGAP31, BCAR1, SH2D3C, C9orf72, LOC100288974, AGBL3, IQCH, GSTZ1,
HACD2, MPRIP, NIN, DNAAF9, FSTL1, LPCAT1, NCAN, TP63, SIRPG, SELE, CRACDL, PDE7A, CBLL1, ZRANB1, GCOM1, ANO1, TACC1, TMEM51, ATP11A, PPP2R5C, ARHGEF38, SULT1E1, LOC100422737, CACNA1E, SLAIN1,
CSNK1G3, WDR1, TAFA5, RNF175, PEMT, ADAMTS15, TMCC1, ITSN2, BTBD16, KDR, GTF2A1, CAST, MED26, DDX60L, CC2D2A, PTPRU, SLC8A2, MAGOH, PPP3CA, SLC35D4, OPN5, SERPING1, RAPGEF4, CDH10, C1QTNF7,
LY75, CAPN5, SLC13A1, EPAS1, SH3KBP1, DNAH9, PIK3C2B, KLKB1, SULT6B1, NEDD9, OFCC1, RARB, SLC38A10, KCNK1, MEGF6, SGCG, ABCC10, ST8SIA1, EFCAB8, LYPD6B, AKAP1, BMPER, ANKRD11, TRAF3, LOC728730,
FRRS1L, SERPINB11, LOC729911, KRT15, POMT2, CARD8, HPGDS, EVA1C, RSPO2, FBN3, RGS11, LRRC31, UBE2F-SCLY, BICDL1, TMEM135, AMBRA1, UNC5B, CHST3, CERCAM, TRIM2, FYB2, ABCC6, FLJ16171, CILP, SRFBP1,
TIAM2, RAD54L2, ZNF284, MAMDC2, EDARADD, HMGCLL1, FMO3, PSORS1C1, FARS2, MIPOL1, MTCL1, LCLAT1, ZFP14, MTCH2, DOCK9, OLA1, ZCCHC2, FAM81A, KDM1B, ZC3HAV1, P2RY6, SPART, SIK3, TMEM233, PLD1,
STXBP4, TMEM87B, DBT, SELL, SORCS3, LINC00473, CHST10, COL24A1, DDX18, MEIOB, RAB4B, TRIO, PLSCR4, TMTC4, POLR3A, ANGPT4, RAD18, MEST, BEAN1, PALD1, NKPD1, FAM110C, SIM2, SLC35F2, EEPD1,
NUP37, TMEM209, LOC100506944, CCDC150, CASP7, CRTC1, CHD6, AFAP1, SLC10A7, MED25, SAMD5, RGS12, GLCCI1, ITPR3, BTRC, ZNF532, ZNF609, PLEKHA8P1, PLCH1, NR5A2, ERBIN, PIAS1, CYRIA, SLC37A1, TXNRD2,
CEP85L, SEL1L3, LGALS2, LOC63930, UNC13A, DDX27, CTTNBP2, VAMP4, NEB, PPP4R2, CDHR3, FASTKD2, PODXL, SPATA16, MC1R, LY86-AS1, ARMH4, GIPC2, JAZF1, LOC284080, SLC7A7, ABCG1, ZFP82, SEMA3D, ZNF664-RFLNA,
INPP4B, COL6A6, ZFHX2, RIN2, TUBA8, AKAP12, SLCO6A1, KCTD16, DCBLD1, VIPR2, SMAD5-AS1, PKIA, ZNF277, GNA14, GLRX3, ARHGEF10, MTHFS, PRAMENP, ARMC9, SLC7A11, PLEKHA6, GNAQ, FAF2, GUCY1B2, CDHR1,
SMAD9, ZNF229, SATB1, LAMB1, FAM110B, TRIM15, FOXK1, ESPNL, MPC2, MMP7, EGLN2, BEGAIN, SAP30L, ZEB2, CELF1, LDLRAD3, CSRNP3, COL4A4, KHDRBS2, COL9A1, N4BP2L2, CNOT6L, DAPP1, IGSF5, RAB11FIP4,
ATP10A, TBC1D32, ADAMTS5, CWC27, PDE11A, ZSWIM4, CYB5A, SAMSN1, REPS1, SUMF1, GNB1, CCDC82, TRIOBP, CAP2, GP6, SCAMP1, POLR1HASP, TBC1D8, TVP23A, RAP1GAP, PRRC2B, PPP2R2A, WDFY3-AS2, TNNI3K, DLEU7,
HTRA1, NCSTN, CARS1, ELAVL4, SPOCK3, ROBO1, LIPK, CCDC81, KRT76, STAB1, MAN1A1, MVB12B, GOLM1, HMCN1, SLC4A11, ELAVL2, PPP1R7, TMEM165, ARSJ, CMTM6, PLEKHG3, TRMT9B, CCN4, TNFSF11, AAA1,
SOBP, NAP1L4, RNF150, ATRN, NOS2, EMC2, WHR1, ARHGEF28, SCARA5, RUNX2, SCFD2, WIPI1, USP34, HSF5, TRRAP, INPP5A, USP10, JAKMIP1, GHR, COL5A1, ITPRID1, ADPGK, STIM1, BNC2, HLA-DQB1,
MTRFR, ENTREP2, VEPH1, LOC644838, JPH2, RAB3GAP1, CD59, MED13L, RPGRIP1L, FSIP1, TUBGCP3, ZGRF1, LGI1, FNBP1L, RNF220, VPS54, SP110, CD226, HTR7, ALPK2, SLC44A3, DYRK1A, PPM1B, IRF2, ZBTB20,
SCN8A, SLC8B1, LGSN, ABCA12, LOC284294, CSN3, ODAD2, PVR, RAB5B, SLC18A2, SERPINA9, TTC17, KCNQ5, FGD5, PSAP, CYP2C18, FTSJ3, SRSF11, SETD5, NRCAM, FHDC1, PDE6C, CD44, DYNC1I1, ODAM,
PRPF40A, TFB1M, DDOST, ACADM, SSTR2, TNK1, METAP1D, NPR3, EPB41L4A, ITGB1, ADCYAP1R1, RNF216, SERINC2, TGM6, KLHDC8B, SHOC2, CPAMD8, TTC23, ZC3H12C, RAI14, FCHSD2, KRT71, PDLIM5, CDCP2, DOCK5,
EFEMP1, RNF217, E2F2, ALKBH8, ANGPT2, PATJ, CYP2C9, EMSY, MTMR4, CLEC4M, NOSTRIN, TBX15, PNPLA1, FXN, CNTN3, DGKG, CLIP4, FAM124A, MREG, IL2RB, PPP2R1A, TXNDC2, CLUL1, CDIN1, ITPKB,
RASAL1, TPCN2, ZC3H6, GADL1, CHIT1, ZRANB3, PDLIM1, PLCE1, RENBP, ZSWIM6, GATA3, TSPEAR, CR2, CYTH4, SV2C, TARS3, FOLH1, IGFN1, LAMC3, GUCY1B1, ASAP2, GARIN1B, EFCAB10, LZTS2, PTCH1,
GLT1D1, HNF1B, F8, CD109, RETREG1, GABRR3, TTC12, SH3GLB1, OSTF1, DMRT3, NFRKB, DTNBP1, ARAP2, FAM13A, CPSF6, FBLN5, CD34, PLA2G4D, SDHAF3, PKP1, NUSAP1, CCDC13, ZNF516, MYT1, TXNRD1,
A2ML1, FILIP1, TSHR, ATMIN, RRAS2, MYSM1, KLB, ADD2, EXTL1, ABCC13, GRIN3B, CHST9, ERGIC1, ZBTB44, SNX4, KIF13A, EVL, SRR, CHKB-CPT1B, PIK3IP1, TEX41, C1orf87, FLJ40288, IFT140, IGF1R,
PRDM14, FREM2, LCT, EBF1, KCNK9, SEMA4D, BRI3BP, SCARA3, LINS1, PLVAP, ADAM32, TDRD5, BPIFB2, LNP1, VWA3B, PCGF3, WASHC4, MAPT-AS1, PSMC5, COLGALT1, MED31, SULF1, OC90, MYO3B, AGPAT4,
SLCO5A1, NAT10, GSG1, FLT3, USP20, CTNNBL1, DCAF17, IBTK, KATNAL2, OPRM1, FBXO38, TRDMT1, NDUFAF6, SP6, DHDH, JAG1, PPM1F, SYT7, PGCKA1, PRMT7, OAS2, SLCO1B3, FAM178B, E2F3, KC6,
IGDCC3, VWC2, AKR1C3, KAT6B, KPNA3, NINJ2, LRRC75A, LMNA, TGFA, AP3D1, SIPA1L2, CRYBG1, SCAF4, ITGAE, PIK3C2A, EMC1, NRAP, SPOPL, SLC26A9, VIRMA, LOC146513, UBXN2B, PTPN3, JAK2, C22orf39,
MAP3K5, ZHX3, SLC5A7, RAD51, PBX1, LOC100128993, SEMA7A, STK40, CCDC125, RAD51C, PLPPR5, MUSK, PHLDB2, LOC339862, ALDH1L1, SGPP1, SLC17A1, STIMATE-MUSTN1, REST, TRHDE, CHD7, MAP1A, UBE2Z, COG2, LOC339622,
MS4A4E, DYNC1I2, WDR27, SPATS2L, TRPC1, MPPED2, MAST2, INSR, PTPRF, COL1A2, SNCA, EPC1, FAM114A1, DPY19L3, SLC6A7, CEACAM3, WIF1, DPEP1, CCDC93, CALD1, SLC5A8, DHX37, SLC17A3, EXT1, BAG6,
FAT2, SGSM1, OSBPL3, TTBK2, MCF2L2, FBXO5, SRBD1, CLASP1, LOC440600, POM121L2, LRRC3B, CHRNA4, GREB1, RAB20, LHFPL5, SSR1, TRIM63, RPRD2, NFKB1, COL21A1, AFF1, OLFM2, PKNOX1, BBX, CYCS,
BANP, UFD1, TEX29, SNX10, TMEM26, RHOBTB3, DACH1, XPR1, USP24, PFKP, ALPK1, LOXHD1, UBE2D3, MTHFR, UBE4B, FAT3, CTDP1, CCDC88C, LOC100288798, FBL, METAP1, CEP290, CDCA8, FEZ1, CCDC141,
LIPG, HERC4, COA6, CFB, PNP, RAPGEF5, SRD5A1, MYO9B, SPMIP3, CALCOCO1, SLC4A8, ADGRA2, ECE2, CFAP221, PPP1R3B, SPPL2A, IFT74, TAF1C, ZNF214, NCEH1, CADM1, TTC29, INSC, ELF5, UXS1,
FYCO1, BAZ2B, ATG7, FBXW8, ARHGAP12, PARVG, REV1, ZNF521, PIAS2, DAAM1, LINC00189, SRPK1, UTRN, ZNF202, TRIP4, SCIMP, AXDND1, IL1RAP, C8B, DAG1, EIF5B, MAPRE2, DEF8, GBP2, STXBP6,
CLNK, ABCB1, MGAT4A, STXBP5L, LRIG1, CPNE3, CEP128, ARHGAP4, KIAA1755, URGCP, ETNK2, ECT2L, DRD2, KCNC1, DCHS2, SLC44A4, PPARD, LVRN, BBOX1, DEGS2, NFATC1, HEMK1, TNFRSF11B, UBR4, BTBD9,
EEF2K, CKLF, NSG1, TCF12, TANC1, CHST8, BOK, VSNL1, PLPP4, TRPV4, LRAT, TSPAN8, CTCFL, TXNDC9, DOP1B, CHRM2, TRAPPC10, KIF1A, FXR1, RNF123, TFEB, AK3, RAVER1, ARHGAP20, ACKR1,
NCS1, SQSTM1, TAGLN3, PIK3CB, CLEC16A, FAM167A, ITIH2, LINC01630, PRDM2, COL18A1, SP4, MTHFD1, MEGF10, PIP4K2A, OTUD3, SLC60A1, GATA5, FLOT1, ALOX12B, PRRC2C, CCDC83, TCTA, LYZ, VPS13B, CTSF,
FERMT3, ZFP90, DCLK2, MAN2A2, MPZL1, CDC25B, LYZL4, CACNB3, GNAI3, GMPR, TACR3, SLC1A7, CCDC134, USP13, EFHD1, USHBP1, NSUN2, GOLGA3, RYR1, GPSM3, PPCDC, NUCB1, SYTL3, CDC45, CUL9,
WDR54, HDHD2, PLEK2, FAM151B, PDLIM3, LOC100287329, TDRD10, FUNDC1, SCN5A, BABAM1, RIC3, ARPP21, TRAF3IP2-AS1, FLNC, LOC390956, NPC1, ZNF490, MROH8, SLC4A1AP, IER3IP1, ZBP1, GRIK5, COL6A4P2, FAM169BP, ATP8B3,
SGO1, TDRD9, B3GALNT1, ELOA2, EHHADH, CAMK4, ZMAT3, HIKESHI, TBC1D30, LMAN1L, ZFYVE16, SLC27A6, ARL5B, LMBR1L, FAIM2, GPC3, CRNKL1, XPOT, TRIM71, IL5RA, APOC4, TMCC3, HCG27, ATPSCKMT, PTCD3,
PLLP, CERKL, CDON, RUFY1, ACSM1, PTPA, GATAD2B, FOXO6, LOC100287944, DYNC1H1, SELPLG, CATSPER3, PLCB2, IFNLR1, MXRA5, OR5M1, CHMP7, LINC00336, PROP1, PSORS1C2, CDIP1, ZBTB7C, CDKN1A, AR, WNT7A,
ZSWIM5, LINC00113, ARSA, ACOT13, STX2, EML1, EPHA1, RIC8B, PITPNC1, SNRPA, TRPT1, STIP1, AFAP1L2, EPS15L1, FAM177B, BRWD1, PRSS3, KIAA1549L, KCNH5, POLR1D, BHLHE40, MNS1, SLC39A1, CA8, AOPEP,
FAM186A, IDS, UGT1A10, NFIX, SPINK13, CHRND, NHEG1, SELP, SEC16B, LIAT1, CFAP45, TP53INP1, APOO, CIDEC, CAAP1, CBX2, STATH, HAL, NR2F6, CTSH, RASSF4, FRMD3, MAP1S, ZNF597, EPB41L2

Link: http://jjwanglab.org/gwasdb/gwasdb2/gwasdb2/go_trait/DOID:150
